Gene set: Hyaluronic Acid
Species: Homo sapiens
Database: Harmonizome dataset CTD Gene-Chemical Interactions
Description: A mucopolysaccharide composed of N-acetylglucosamine and glucuronic acid subunits. It is found in the connective tissues of vertebrates. (Chemical Entities of Biological Interest Ontology, CHEBI_16336)
Link: http://ctdbase.org/detail.go?type=chem&acc=D006820
Set type: chemical
Association: gene-chemical associations by manual literature curation
Measurement: association by literature curation

Genes (186):
ABCB1, ABCC5, ABRA, ACAT2, ACO2, ACTB, ACTC1, ACTG2, ACTR3, AKT1, ALB, ANXA1, ANXA2, ANXA3, ANXA4, ANXA5, ARHGAP29, ATIC, ATP5F1A, ATP5F1B, BCL2L1, CALR, CALU, CAMK1, CASP1,
CASP10, CASP3, CASP8, CAT, CCL2, CCL5, CCT2, CCT4, CCT5, CD44, CFL1, CFLAR, CFTR, CNN3, COPS4, COQ7, CPOX, CTH, CTNNB1, CXCL1, DLD, DNAJA1, DSTN, ECI2, EEF1G,
EEF2, EGFR, EIF4E, ENO1, EP300, ERP29, ESD, EZR, FGF23, FGF7, FGG, FKBP4, FSCN1, FSHB, FUBP1, GAB1, GDI1, GLRX3, GNB1, GNB2, GOT1, GSN, GUCY2F, HAS2, HMBS,
HMMR, HNRNPA2B1, HNRNPH1, HNRNPK, HSP90AA1, HSP90B1, HSPA5, HSPA8, HSPB1, HSPD1, IDH1, IDH2, IDO1, IFNG, IL12B, IL1A, IL1B, IL6, IRAK3, JUN, KRT10, LAP3, LDHB, LGALS1, LMNA,
LRPAP1, MAP2K1, MAP2K2, MAP3K1, MAP3K3, MAPK1, MAPK3, MAPK7, MFN1, MMP13, MMP2, MMP9, MPO, MRPS7, MUS81, MYL12A, MYL12B, NFKB1, NLRP3, NME1, NME2, NOS2, NRXN1, OPTN, PDE4D,
PDIA3, PDIA6, PGAM1, PGK1, PGLS, PHB1, PHGDH, PIK3CA, PITPNA, PLAU, PLAUR, PLS3, PPIA, PPP1CA, PRDX1, PRDX2, PRDX6, PRPH, PSMB1, PSMC2, PSMC4, PSMC5, PTK2, PYCARD, RACK1,
RAN, RELA, RENBP, ROCK1, RPS12, SCRN1, SEPTIN11, SEPTIN2, SERPINH1, SLC25A11, SLMAP, SMAD2, SMAD3, SNAI2, SNCB, SOD1, SOD3, SORD, SRC, STAM2, STIP1, TCP1, TGFB2, TLR2, TLR4,
TNF, TNFAIP6, TPM2, TPM3, TPT1, VCP, VEGFA, VIM, VPS33A, WDR1, YARS1
